Organism: Homo sapiens
Source: Harmonizome dataset GO Molecular Function Annotations 2023
Set type: molecular function
Association: gene-molecular function associations from curated gene annotations
Measurement: association by literature curation

Genes (7):
TMEM175, S100A9, ALOX5AP, S100A8, PPARG, STX3, GPR31

Gene set: icosatetraenoic acid binding
Interacting selectively and non-covalently with icosatetraenoic acid, any straight-chain fatty acid with twenty carbon atoms and four double bonds per molecule. (Gene Ontology, GO_0050543)
Link: http://amigo.geneontology.org/amigo/term/GO:0050543
